Organism: Canis lupus familiaris
Source: Gene Ontology annotations
Aspect: biological process
Evidence codes: IBA biological aspect of ancestor; IEA electronic annotation

Genes annotated directly (1):
- TSLP (thymic stromal lymphopoietin): involved in, IBA; IEA

Genes annotated directly: involved in, IEA (24):
IL33, FFAR2, CARD9, IL6, F2RL1, C5, HAVCR2, CHIA, TLR4, AIF1, TNF, EGR1, TLR9, A0A8I3MKX3, AIRE, SELENOK, PYCARD, IL6R, TLR3, IFNG, WNT5A, CSF1R, TLR2, IL4R

Further genes annotated to more specific terms (15):
- CD84 (CD84 molecule)
- DEFB124 (defensin beta 124)
- DHX35 (DEAH-box helicase 35)
- HMGB1 (high mobility group box 1)
- IL1B (interleukin 1 beta)
- MAVS (mitochondrial antiviral signaling protein)
- MIF (macrophage migration inhibitory factor)
- OAS1 (2'-5'-oligoadenylate synthetase 1)
- OAS3 (2'-5'-oligoadenylate synthetase 3)
- SYK (spleen associated tyrosine kinase)
- TGFB1 (transforming growth factor beta 1)
- TICAM2 (toll like receptor adaptor molecule 2)
- TIRAP (TIR domain containing adaptor protein)
- TRPV4 (transient receptor potential cation channel subfamily V member 4)
- TWIST1 (twist family bHLH transcription factor 1)

GO term: positive regulation of chemokine production
Any process that activates or increases the frequency, rate, or extent of chemokine production.
Identifier: GO:0032722
Synonyms: up regulation of chemokine production; up-regulation of chemokine production; upregulation of chemokine production
Parent terms: is a positive regulation of cytokine production; is a regulation of chemokine production
Regulates: positively regulates chemokine production
Child terms with annotated genes: positive regulation of monocyte chemotactic protein-1 production (8); positive regulation of macrophage inflammatory protein 1 alpha production (1); positive regulation of chemokine (C-C motif) ligand 5 production (4); positive regulation of IP-10 production (2); positive regulation of chemokine (C-X-C motif) ligand 1 production (1); positive regulation of chemokine (C-X-C motif) ligand 2 production (6)
